glutamate receptor binding
Sus scrofa, Gene Ontology annotations

Binding to a glutamate receptor.

Identifier: GO:0035254
Parent terms: is a signaling receptor binding
Child terms with annotated genes: ionotropic glutamate receptor binding (8); G protein-coupled glutamate receptor binding (3)
Aspect: molecular function
Evidence codes: IBA biological aspect of ancestor; IEA electronic annotation

Genes annotated directly (4):
- AKAP5 (A-kinase anchoring protein 5): enables, IBA; IEA
- CAMK2A (calcium/calmodulin dependent protein kinase II alpha): enables, IEA
- PTPN4 (protein tyrosine phosphatase non-receptor type 4): enables, IEA
- RASGRF1 (Ras protein specific guanine nucleotide releasing factor 1): enables, IEA

Further genes annotated to more specific terms (11):
DLG1, NETO2, CDK5R1, HOMER2, HOMER1, NEDD4, SHANK1, SQSTM1, NETO1, MAP1A, HOMER3
